3'-tRNA processing endoribonuclease activity
Saccharomyces cerevisiae S288C, Gene Ontology annotations

Catalysis of the endonucleolytic cleavage of RNA, removing extra 3' nucleotides from tRNA precursor, generating 3' termini of tRNAs. A 3'-hydroxy group is left at the tRNA terminus and a 5'-phosphoryl group is left at the trailer molecule.

Identifier: GO:0042781
Synonyms: 3' tRNA processing endoribonuclease activity; 3' tRNase activity; tRNA 3' endonuclease activity
Parent terms: is a tRNA-specific ribonuclease activity; is a RNA endonuclease activity producing 5'-phosphomonoesters, hydrolytic mechanism
Aspect: molecular function
Evidence codes: IBA biological aspect of ancestor; IDA direct assay; IEA electronic annotation

Genes annotated directly (1):
- TRZ1 (tRNase Z): enables, IDA PMID:12711671; IDA PMID:24249226; IEA; IBA
